SB-772077-B
Homo sapiens, Probes & Drugs

Targets (29):
- AAK1 (AP2 associated kinase 1): inhibitor; biochemical pActivity 5.77
- AKT1 (AKT serine/threonine kinase 1): biochemical pActivity 6.49
- AKT2 (AKT serine/threonine kinase 2): biochemical pActivity 5.71
- AKT3 (AKT serine/threonine kinase 3): biochemical pActivity 5.89
- BUB1 (BUB1 mitotic checkpoint serine/threonine kinase): inhibitor; biochemical pActivity 5.75
- CDC42BPA (CDC42 binding protein kinase alpha): inhibitor; biochemical pActivity 5.93
- CDC42BPB (CDC42 binding protein kinase beta): inhibitor; biochemical pActivity 6.03
- CDK2 (cyclin dependent kinase 2): biochemical pActivity 5.16
- CIT (citron rho-interacting serine/threonine kinase): inhibitor; biochemical pActivity 5.84
- DYRK1A (dual specificity tyrosine phosphorylation regulated kinase 1A): inhibitor; biochemical pActivity 5.82
- GSK3A (glycogen synthase kinase 3 alpha): inhibitor; biochemical pActivity 5.96
- PIM1 (Pim-1 proto-oncogene, serine/threonine kinase): inhibitor; biochemical pActivity 7.51
- PIM2 (Pim-2 proto-oncogene, serine/threonine kinase): inhibitor; biochemical pActivity 6.91
- PKN1 (protein kinase N1): inhibitor; biochemical pActivity 6.32
- PKN2 (protein kinase N2): inhibitor; biochemical pActivity 7.13
- PKN3 (protein kinase N3): inhibitor; biochemical pActivity 5.77
- PRKACA (protein kinase cAMP-activated catalytic subunit alpha): inhibitor; biochemical pActivity 6.1
- PRKCA (protein kinase C alpha): inhibitor; biochemical pActivity 6.08
- PRKCB (protein kinase C beta): inhibitor; biochemical pActivity 6.12
- PRKCD (protein kinase C delta): inhibitor; biochemical pActivity 6.07
- PRKCI (protein kinase C iota): inhibitor; biochemical pActivity 6.22
- PRKG1 (protein kinase cGMP-dependent 1): inhibitor; biochemical pActivity 7.02
- PRKX (protein kinase cAMP-dependent X-linked catalytic subunit): inhibitor; biochemical pActivity 6.75
- ROCK1 (Rho associated coiled-coil containing protein kinase 1): inhibitor; biochemical pActivity 7.77; cellular pActivity 7.41
- ROCK2 (Rho associated coiled-coil containing protein kinase 2): inhibitor; biochemical pActivity 7.93
- RPS6KA1 (ribosomal protein S6 kinase A1): inhibitor; biochemical pActivity 7.46
- RPS6KA4 (ribosomal protein S6 kinase A4): inhibitor; biochemical pActivity 7.08
- RPS6KA5 (ribosomal protein S6 kinase A5): inhibitor; biochemical pActivity 7.32
- RPS6KB1 (ribosomal protein S6 kinase B1): inhibitor; biochemical pActivity 7.03
